Organism: Homo sapiens
Source: miEAA, GO Annotations indirect mature

microRNAs (32):
- hsa-miR-30c-5p
- hsa-miR-200c-3p
- hsa-miR-4455
- hsa-miR-511-3p
- hsa-miR-203a-3p
- hsa-miR-1277-5p
- hsa-miR-144-5p
- hsa-miR-135a-5p
- hsa-miR-138-5p
- hsa-miR-4495
- hsa-miR-124-3p
- hsa-miR-5695
- hsa-miR-515-5p
- hsa-miR-379-3p
- hsa-miR-139-5p
- hsa-miR-625-3p
- hsa-miR-574-5p
- hsa-miR-5007-3p
- hsa-miR-30b-5p
- hsa-miR-519d-5p
- hsa-miR-4789-5p
- hsa-miR-190a-3p
- hsa-miR-30d-5p
- hsa-miR-411-3p
- hsa-miR-30a-5p
- hsa-miR-30e-5p
- hsa-miR-200b-3p
- hsa-miR-142-3p
- hsa-miR-6867-5p
- hsa-miR-5011-5p
- hsa-miR-519e-5p
- hsa-miR-380-3p

microRNA set: negative regulation of protein localization to lysosome (GO:0150033)
